# PD227275

Organism: Homo sapiens
Source: Probes & Drugs

Targets (4):
- ALDH1A1 (aldehyde dehydrogenase 1 family member A1): biochemical pActivity 4.6
- MAPT (microtubule associated protein tau): biochemical pActivity 7.6
- TGR: biochemical pActivity 4.05
- TSHR (thyroid stimulating hormone receptor): biochemical pActivity 4.4
